Organism: Mus musculus
Source: miEAA, GO Annotations indirect mature

microRNAs (10):
mmu-miR-1199-5p, mmu-miR-129-5p, mmu-miR-136-5p, mmu-miR-181a-5p, mmu-miR-434-3p, mmu-miR-466d-5p, mmu-miR-466i-5p, mmu-miR-466k, mmu-miR-466l-5p, mmu-miR-9-5p

microRNA set: cerebrospinal fluid circulation (GO:0090660)
